Organism: Bos taurus
Source: Gene Ontology annotations
Aspect: molecular function
Evidence codes: IBA biological aspect of ancestor; IEA electronic annotation

Genes annotated directly (4):
- CYP26A1 (cytochrome P450 family 26 subfamily A member 1): enables, IEA; IBA
- CYP26B1 (cytochrome P450 family 26 subfamily B member 1): enables, IEA; IBA
- CYP26C1 (cytochrome P450 family 26 subfamily C member 1): enables, IEA; IBA
- FOXRED2 (FAD dependent oxidoreductase domain containing 2): enables, IBA

Genes annotated directly: enables, IEA (78):
A0A3Q1LKR1, A0A3Q1MAI6, COQ6, COQ7, CYP11A1, CYP11B1, CYP17A1, CYP19A1, CYP1A1, CYP1A2, CYP1B1, CYP20A1, CYP21A2, CYP24A1, CYP27A1, CYP27B1, CYP27C1, CYP2A13, CYP2B39, CYP2B6, CYP2C23, CYP2C281, CYP2C282, CYP2C85, CYP2C87,
CYP2C88, CYP2C89, CYP2C90, CYP2D43, CYP2D6, CYP2E1, CYP2F1, CYP2J30, CYP2R1, CYP2S1, CYP2U1, CYP2W1, CYP39A1, CYP3A24, CYP3A28, CYP3A76, CYP46A1, CYP4A11, CYP4A22, CYP4A59, CYP4B1, CYP4F22, CYP4F47, CYP4V2, CYP4X1,
CYP51A1, CYP7A1, CYP7B1, CYP8B1, DBH, E1B8U6, F1MU47, F1MV05, FMO2, FMO4, G3X6I9, LOC100295883, LOC132342070, LOC507016, LOC507615, LOC511936, LOC521656, LOC530929, LOC534967, LOC787628, MOXD1, PAH, PAM, PTGIS, TBXAS1,
TH, TPH1, TPH2

Further genes annotated to more specific terms (31):
- 20ALPHA-HSD (placental and ovary 20alpha hydroxysteroid dehydrogenase protein)
- AGMO
- AKR1C3
- AKR1C4 (aldo-keto reductase family 1, member C4 (chlordecone reductase; 3-alpha hydroxysteroid dehydrogenase, type I; dihydrodiol dehydrogenase 4))
- AKR1D1 (aldo-keto reductase family 1 member D1)
- CMAH (cytidine monophospho-N-acetylneuraminic acid hydroxylase)
- DEGS2 (delta 4-desaturase, sphingolipid 2)
- DOHH (deoxyhypusine hydroxylase)
- FA2H (fatty acid 2-hydroxylase)
- FMO1 (flavin containing dimethylaniline monoxygenase 1)
- FMO3 (flavin containing dimethylaniline monoxygenase 3)
- FMO5 (flavin containing dimethylaniline monoxygenase 5)
- HMOX1 (heme oxygenase 1)
- HMOX2 (heme oxygenase 2)
- KMO (kynurenine 3-monooxygenase)
- LOC100140223
- LOC132342107 (dihydrodiol dehydrogenase 3-like)
- LOC506594 (prostaglandin F synthase 1-like)
- LOC517828
- MICAL1
- MICAL2
- MICAL3
- MIOX (myo-inositol oxygenase)
- NOS1 (nitric oxide synthase 1)
- NOS2 (nitric oxide synthase 2)
- NOS3 (nitric oxide synthase 3)
- P22779
- PCBD1 (pterin-4 alpha-carbinolamine dehydratase 1)
- SQLE (squalene epoxidase)
- TYR (tyrosinase)
- TYRP1 (tyrosinase related protein 1)

GO term: monooxygenase activity
Catalysis of the incorporation of one atom of molecular oxygen (O2) into the substrate and the reduction of the other atom of O2 to water.
Identifier: GO:0004497
Parent terms: is a oxidoreductase activity
Child terms with annotated genes: arachidonate monooxygenase activity (6); steroid hydroxylase activity (23); retinoic acid 4-hydroxylase activity (4); oxidoreductase activity, acting on paired donors, with incorporation or reduction of molecular oxygen, NAD(P)H as one donor, and incorporation of one atom of oxygen (24); oxidoreductase activity, acting on paired donors, with incorporation or reduction of molecular oxygen, reduced flavin or flavoprotein as one donor, and incorporation of one atom of oxygen (51); oxidoreductase activity, acting on paired donors, with incorporation or reduction of molecular oxygen, reduced iron-sulfur protein as one donor, and incorporation of one atom of oxygen (7); oxidoreductase activity, acting on paired donors, with incorporation or reduction of molecular oxygen, reduced pteridine as one donor, and incorporation of one atom of oxygen (6); oxidoreductase activity, acting on paired donors, with incorporation or reduction of molecular oxygen, reduced ascorbate as one donor, and incorporation of one atom of oxygen (4); oxidoreductase activity, acting on paired donors, with incorporation or reduction of molecular oxygen, another compound as one donor, and incorporation of one atom of oxygen (6); deoxyhypusine monooxygenase activity (1); inositol oxygenase activity (1); all-trans retinoic acid 18-hydroxylase activity (2); secalciferol 1-monooxygenase activity (1)
